Relations of Homo sapiens PLPP3 in curated interaction databases, through Pathway Commons

PLPP3 interacts with APP (BioGRID) [PMID 21832049]; ARF6 (BioGRID) [PMID 34079125]; ATF2 (BIND) [PMID 15546613]; B3GAT1 (BioGRID) [PMID 34079125]; BCAR1 (HPRD) [PMID 16099422]; BCL6 (IntAct/BioGRID) [PMID 16147992]; CA9 (BioGRID) [PMID 28692057]; CAV1 (BioGRID) [PMID 34079125]; CTNND1 (IntAct/BioGRID) [PMID 20123964]; DPP4 (BioGRID) [PMID 34709727]; E2F1 (BIND) [PMID 11799066, 11799067, 15706352, 15731768]; E2F2 (BIND) [PMID 15706352]; E2F3 (BIND) [PMID 15706352]; E2F4 (BIND) [PMID 11799066, 11799067, 15525513, 15706352, 15782160, 15861133]; EGR2 (BIND) [PMID 11909874]; EGR3 (BIND) [PMID 11909874]; FOXM1 (BIND) [PMID 15654331]; ITGA5 (IntAct/HPRD) [PMID 16099422]; ITGAV (IntAct/HPRD) [PMID 16099422]; ITGB1 (HPRD) [PMID 16099422]; ITGB3 (HPRD) [PMID 16099422]; JARID2 (BIND) [PMID 15542826]; JUN (BIND) [PMID 15546613]; KCNJ2 (IntAct) [PMID 32541000]; KDM5A (BIND) [PMID 15949438].
PLPP3 interacts with KRAS (BioGRID) [PMID 30639242, 34079125]; LAMP1 (BioGRID) [PMID 34079125]; LAMP2 (BioGRID) [PMID 34079125]; LAMP3 (BioGRID) [PMID 34079125]; LAMTOR1 (BioGRID) [PMID 34079125]; MAPT (IntAct) [PMID 35063084]; MBD1 (BIND) [PMID 14633992]; MECP2 (BIND) [PMID 14633992]; MED6 (BIND) [PMID 15808511]; NRAS (BioGRID) [PMID 30639242]; PARP1 (BIND) [PMID 15808511]; PGAM2 (BioGRID) [PMID 33961781]; PLPP1 (BioGRID) [PMID 18215144]; PLPP2 (BioGRID) [PMID 18215144, 33961781]; POLR2A (BIND) [PMID 15899964]; RAB2A (BioGRID) [PMID 34079125]; RAB35 (BioGRID) [PMID 34079125]; RAB5C (BioGRID) [PMID 34079125]; RB1 (BIND) [PMID 15949438]; RBL2 (BIND) [PMID 15525513, 15861133]; RHOBTB1 (BIND) [PMID 15949438]; SHC1 (HPRD) [PMID 16099422]; SMARCA4 (BIND) [PMID 15780937]; STX7 (BioGRID) [PMID 34079125]; TAF1 (BIND) [PMID 12808131, 15899964, 15988478].
PLPP3 interacts with THRA (BIND) [PMID 15808511]; TNFRSF10C (BioGRID) [PMID 33961781]; VCP (BioGRID) [PMID 26549226]; ZBTB33 (BIND) [PMID 15543138].
PLPP3 is in a complex with ITGAV (CORUM) [PMID 16099422]; ITGB3 (CORUM) [PMID 16099422].